GO term: Ras protein signal transduction
Species: Canis lupus familiaris
Database: Gene Ontology annotations
Description: An intracellular signaling cassette in which a small monomeric GTPase of the Ras subfamily relays a signal.
Identifier: GO:0007265
Synonyms: Ras mediated signal transduction
Parent terms: is a small GTPase-mediated signal transduction
Aspect: biological process
Evidence codes: IBA biological aspect of ancestor; IEA electronic annotation

Genes annotated directly: involved in, IBA; IEA (24):
RASGRF2 RIT2 DOK1 RGL1 RALGDS BRAP DOK2 RASGRP1 KSR2 RAPGEF1 HRAS DOK3 SOS2 MRAS RIT1 KRAS RASGRP4 RASSF1 SOS1 RASGEF1C RAPGEF5 RGL3 KSR1 RALA

Genes annotated directly: involved in, IEA (15):
CCNA2 CDK2 MAPKAPK5 PLCE1 RALGPS1 RALGPS2 RAPGEF3 RAPGEF4 RAPGEFL1 RASGEF1A RASGEF1B RASGRF1 RASGRP2 RASGRP3 RGL2

Genes annotated directly: involved in, IBA (8):
- RALB (RAS like proto-oncogene B)
- RERG (RAS like estrogen regulated growth inhibitor)
- USP8 (ubiquitin specific peptidase 8)
- ERAS (ES cell expressed Ras)
- RAPGEF6 (Rap guanine nucleotide exchange factor 6)
- USP50 (ubiquitin specific peptidase 50)
- RSU1 (Ras suppressor protein 1)
- RAPGEF2 (Rap guanine nucleotide exchange factor 2)
